# bronchopulmonary dysplasia

Organism: Xenopus laevis
Source: Alliance of Genome Resources disease annotations
Evidence codes: IEA electronic annotation

A lung disease that is characterized by underdeveloped lungs in newborns that can be easily irritated or inflamed after birth resulting in damage to the alveoli of the lungs and bronchi. Most newborns who develop BPD are born more than 10 weeks before their due dates, weigh less than 2 pounds at birth, and have breathing problems.

Associated genes (22):
- il1b.S (interleukin 1 beta S homeolog): marker via orthology, IEA based on IL1B (Hsa)
- serpine1.L (serpin peptidase inhibitor, clade E (nexin, plasminogen activator inhibitor type 1), member 1 L homeolog): marker via orthology, IEA based on SERPINE1 (Hsa)
- vdr.S (vitamin D receptor S homeolog): implicated via orthology, IEA based on VDR (Hsa)
- gstt1.L (glutathione S-transferase theta 1 L homeolog): implicated via orthology, IEA based on GSTT1 (Hsa)
- mif.L (macrophage migration inhibitory factor L homeolog): marker via orthology, IEA based on MIF (Hsa)
- dag1.L (dystroglycan 1 L homeolog): implicated via orthology, IEA based on DAG1 (Hsa)
- nfkbia.S (NFKB inhibitor alpha S homeolog): implicated via orthology, IEA based on NFKBIA (Hsa)
- vdr.L (vitamin D receptor L homeolog): implicated via orthology, IEA based on VDR (Hsa)
- serpine1.S (serpin peptidase inhibitor, clade E (nexin, plasminogen activator inhibitor type 1), member 1 S homeolog): marker via orthology, IEA based on SERPINE1 (Hsa)
- tnf.L (tumor necrosis factor L homeolog): implicated via orthology, IEA based on TNF (Hsa)
- tnf.S (tumor necrosis factor S homeolog): implicated via orthology, IEA based on TNF (Hsa)
- dag1.S (dystroglycan 1 S homeolog): implicated via orthology, IEA based on DAG1 (Hsa)
- sftpb.L (surfactant, pulmonary-associated protein B L homeolog): implicated via orthology, IEA based on SFTPB (Hsa)
- gstm1.S (glutathione S-transferase mu 1 S homeolog): implicated via orthology, IEA based on GSTM1 (Hsa)
- mbl2.L (mannose binding lectin 2 L homeolog): implicated via orthology, IEA based on MBL2 (Hsa)
- il1b.L (interleukin 1 beta L homeolog): marker via orthology, IEA based on IL1B (Hsa)
- nfkbia.L (NFKB inhibitor alpha L homeolog): implicated via orthology, IEA based on NFKBIA (Hsa)
- sftpb.S (surfactant, pulmonary-associated protein B S homeolog): implicated via orthology, IEA based on SFTPB (Hsa)
- flt1.S (fms-related tyrosine kinase 1 S homeolog): implicated via orthology, IEA based on FLT1 (Hsa)
- gstp1.L (glutathione S-transferase pi 1 L homeolog): implicated via orthology, IEA based on GSTP1 (Hsa)
- sftpa1.L (surfactant protein A1 L homeolog): implicated via orthology, IEA based on SFTPA1 (Hsa)
- flt1.L (fms-related tyrosine kinase 1 L homeolog): implicated via orthology, IEA based on FLT1 (Hsa)

Identifier: DOID:11650
Synonyms: bronchopulmonary dysplasia of newborn; bronchopulmonary dysplasias; Chronic lung disease of prematurity; Neonatal chronic lung disease; neonatal chronic respiratory disease; perinatal bronchopulmonary dysplasia
Parent terms: is a Ventilator-Induced Lung Injury; is a Premature Infant Diseases
